Relations of Homo sapiens RNF214 in curated interaction databases, through Pathway Commons

RNF214 interacts with AGO2 (BioGRID) [PMID 29395067]; ALMS1 (BioGRID) [PMID 29395067]; ANKRD17 (BioGRID) [PMID 29395067]; AQP12B (BioGRID) [PMID 33961781]; ARMCX5 (BioGRID) [PMID 29395067]; BAG2 (BioGRID) [PMID 33961781]; CCDC138 (BioGRID) [PMID 29395067]; CCNF (BioGRID) [PMID 36114006]; CEP131 (BioGRID) [PMID 29395067]; CEP152 (BioGRID) [PMID 29395067]; CEP192 (BioGRID) [PMID 29395067]; CEP85 (BioGRID) [PMID 29395067]; CEP97 (BioGRID) [PMID 29395067]; CFTR (IntAct) [PMID 36012204]; CHRAC1 (BioGRID) [PMID 33961781]; CNOT1 (BioGRID) [PMID 29395067]; CNOT10 (BioGRID) [PMID 29395067]; CNOT11 (BioGRID) [PMID 29395067]; CNOT2 (BioGRID) [PMID 29395067]; CNOT3 (BioGRID) [PMID 29395067]; CNOT9 (BioGRID) [PMID 29395067]; CPEB1 (IntAct/BioGRID) [PMID 35140242]; CSPP1 (BioGRID) [PMID 29395067]; CUL3 (BioGRID) [PMID 35563538]; DAZL (BioGRID) [PMID 29395067].
RNF214 interacts with DES (BioGRID) [PMID 33961781]; DHDH (BioGRID) [PMID 33961781]; DIS3L (BioGRID) [PMID 29395067]; DNAJC11 (IntAct/BioGRID) [PMID 26496610, 28514442]; DYNLL1 (IntAct/BioGRID) [PMID 27173435, 35271311]; DYNLL2 (IntAct/BioGRID) [PMID 27173435, 35271311]; EEFSEC (BioGRID) [PMID 33961781]; EIF4E2 (BioGRID) [PMID 29395067]; EIF4ENIF1 (BioGRID) [PMID 29395067]; EPN2 (BioGRID) [PMID 35831314]; ESR2 (BioGRID) [PMID 29509190]; FAM120C (BioGRID) [PMID 29395067]; FBXW7 (BioGRID) [PMID 33658012]; FMR1 (BioGRID) [PMID 29395067]; FXR1 (BioGRID) [PMID 29395067]; FXR2 (BioGRID) [PMID 29395067]; G3BP1 (BioGRID) [PMID 26777405]; GGA3 (BioGRID) [PMID 32296183]; GIGYF1 (BioGRID) [PMID 29395067, 32296183]; GIGYF2 (BioGRID) [PMID 29395067]; GOLGA2 (BioGRID) [PMID 25416956]; HELZ (BioGRID) [PMID 29395067]; HMGA1 (IntAct/BioGRID) [PMID 30021884]; IGBP1 (BioGRID) [PMID 22939629]; KIAA0753 (BioGRID) [PMID 29395067].
RNF214 interacts with LAGE3 (BioGRID) [PMID 22939629]; LPXN (BioGRID) [PMID 32296183]; LSM14A (BioGRID) [PMID 29395067]; MEX3B (BioGRID) [PMID 29395067]; MKRN2 (BioGRID) [PMID 29395067]; MPHOSPH9 (BioGRID) [PMID 29395067]; N4BP2 (BioGRID) [PMID 29395067]; NTRK1 (BioGRID) [PMID 25921289]; OFD1 (BioGRID) [PMID 29395067]; OTUD4 (BioGRID) [PMID 29395067]; PICALM (BioGRID) [PMID 35831314]; PLPPR2 (IntAct/BioGRID) [PMID 26186194, 28514442, 33961781]; POC5 (BioGRID) [PMID 29395067]; PRRC2B (BioGRID) [PMID 29395067]; PRRC2C (BioGRID) [PMID 29395067]; PUM1 (BioGRID) [PMID 29395067]; PUM2 (BioGRID) [PMID 29395067]; RBMS1 (BioGRID) [PMID 29395067]; RC3H1 (BioGRID) [PMID 29395067]; RC3H2 (BioGRID) [PMID 29395067]; SEC16A (BioGRID) [PMID 29395067]; SECISBP2 (BioGRID) [PMID 29395067]; SEPTIN10 (BioGRID) [PMID 34079125]; SMAP2 (BioGRID) [PMID 29395067]; SMG1 (BioGRID) [PMID 29395067].
RNF214 interacts with SMG5 (BioGRID) [PMID 29395067]; SMG7 (BioGRID) [PMID 29395067]; SMG8 (BioGRID) [PMID 29395067]; SMG9 (BioGRID) [PMID 29395067]; SPANXN2 (BioGRID) [PMID 33961781]; STAU1 (BioGRID) [PMID 36232890]; SUPT5H (IntAct/BioGRID) [PMID 26496610]; TBK1 (BioGRID) [PMID 29395067]; TBKBP1 (BioGRID) [PMID 29395067]; TIPARP (BioGRID) [PMID 35439318]; TKT (BioGRID) [PMID 33961781]; TNRC6B (BioGRID) [PMID 29395067]; TRIM67 (BioGRID) [PMID 36215168]; TRIP6 (BioGRID) [PMID 25416956]; TTC3 (BioGRID) [PMID 29395067, 33961781]; TTC31 (BioGRID) [PMID 29395067]; UBAP2 (BioGRID) [PMID 29395067]; UBAP2L (BioGRID) [PMID 29395067]; UNK (BioGRID) [PMID 29395067]; YTHDF2 (BioGRID) [PMID 29395067]; YTHDF3 (BioGRID) [PMID 29395067]; ZC3H7A (BioGRID) [PMID 29395067, 30995489]; ZC3H7B (BioGRID) [PMID 29395067]; ZC3HAV1 (BioGRID) [PMID 29395067]; ZNF76 (BioGRID) [PMID 32296183].